regulation of striated muscle contraction
Rattus norvegicus, Gene Ontology annotations

Any process that modulates the frequency, rate or extent of striated muscle contraction.

Identifier: GO:0006942
Parent terms: is a regulation of muscle contraction
Regulates: regulates striated muscle contraction
Child terms with annotated genes: regulation of skeletal muscle contraction (22); negative regulation of striated muscle contraction (11); positive regulation of striated muscle contraction (17); regulation of cardiac muscle contraction (91)
Aspect: biological process
Evidence codes: IEA electronic annotation; IEP expression pattern; IMP mutant phenotype; ISO sequence orthology; ISS sequence or structural similarity

Genes annotated directly (5):
- Atp1a2 (ATPase Na+/K+ transporting subunit alpha 2): acts upstream of or within, ISO | involved in, IEA
- Atp2a1 (ATPase sarcoplasmic/endoplasmic reticulum Ca2+ transporting 1): involved in, ISS; ISO
- Mybpc3 (myosin binding protein C3): involved in, IEP PMID:8799143
- Myl3 (myosin light chain 3): involved in, IEA; ISO
- Tnnt3 (troponin T3, fast skeletal type): involved in, IMP PMID:16839517; ISO

Further genes annotated to more specific terms (106):
Casq2 Tnni3 P2rx4 Gstm2 Strit1 Atp2a2 Adrb3 Scn10a Fxyd1 Mir30e Fgf13 Fkbp1a Mir1 Nppa Atp1a1 Tmem38b Zc3h12a Hdac4 Mir133a1 Cacna1h Gja5 Ryr2 Arg2 Adrb1 Dmd
Kcnq1 Atp1b1 Nr4a1 Scn5a Clic2 Asph Ehd3 Hcn4 Jup Cav3 Ace2 Gnas Sumo1 Trdn Rrad Adgrd1 Pln Pde4d Grk2 Ank2 Dsc2 Myh7 Adora1 Pde5a Tnni3k
Slc8a3 Dsp Slc9a1 Ctnna3 Rangrf Dsg2 Hsp90aa1 Mir200c Casq1 Rnf207 Akap6 Pkp2 Trpm4 Gsto1 Adra1b Pde4b AABR07005775.1 Agrn Calm3 Ccn2 Adcy10 Adrb2 Trpv4 Slc8a1 Actn3
Dmpk Cav1 Camk2d Chga Calm2 Cacna1c Gstm7 Akap9 Kcnj2 Dlg1 Gata4 Smad7 Prkd1 Stc1 Mylk2 Adra1a Calm1 Mir1a-1 Bmp10 Nkx2-5 Rem1 Rgs2 Smtn Scn4a Ucn
Myh7b Tmem38a Fkbp1b Mir448 Sri Bin1
